SOX12 (SRY-box transcription factor 12)
Homo sapiens, ChEA3 tissue library, muscle

Content: genes co-expressed with the factor in samples of this tissue

Co-expressed genes (300):
SYNGAP1, SIX5, FGD1, SALL2, SLC25A6, SREBF2, EPOR, NISCH, ADGRL1, ZBTB12, SMO, DCAF7, LRFN1, DHRS13, PAK4, CPSF1, SMIM1, TGIF2, ZCCHC3, RTL5, PRXL2B, SPPL3, STRN4, BRSK1, FBXL19,
EHMT2, NAT14, PLD3, CSK, DVL2, MACROH2A2, NLGN3, NME4, WDR6, CCDC8, NRSN2, FZD2, NINL, GPSM1, HNRNPA0, ISYNA1, CERS4, RHOT2, COQ8B, ZMYM3, PRKCZ, PTH1R, RBM15B, PBX2, ADGRB2,
CCDC102A, MGAT3, ARHGAP39, SHC2, CBX4, GATA4, ATXN7L3, QPRT, SPINDOC, TMEM198, USP11, MTCH1, COL18A1, ERBB2, TRIM28, ZNF48, SRC, NSMF, SLC26A11, KNDC1, TEAD3, HAPLN4, TLE6, TMEM51, NIPSNAP1,
RAI1, CMTM3, HNRNPUL1, PRMT6, MARCKSL1, PYGO2, TSC22D4, DLG3, TLNRD1, LLGL1, MTA1, LDB1, MEX3A, DVL3, RUSF1, ZNF512B, AGRN, SAMD10, SSBP3, DIPK1B, MEGF8, RNF44, CYTH2, TTYH3, PIGQ,
PCGF2, ARMCX6, EZR, OPRL1, ZNF467, TRIM27, PHC1, TMEM259, ERF, TSPAN9, NECTIN2, ARID3A, PFKP, MIR1915HG, TEAD2, IRF2BPL, AKIRIN1, EMILIN2, VANGL2, CACFD1, MED22, ROR2, PACS1, PNMA3, FAM171A1,
RTL8B, RHBDL1, JPH3, TNRC18, UNC119, ATP1A1, EFNB3, KCNH2, PCED1A, HACL2, MAGED2, DGCR2, HAND2, PAQR6, RTL8A, ITM2C, GABBR1, WLS, TMEM127, BMP7, CASKIN1, DMWD, TSEN54, SLC22A17, ZC4H2,
PHF13, OGDHL, TCF3, SAMD4B, ARHGAP1, LRRC4B, PIK3R2, MATCAP1, BEX4, ELFN1, HIC2, SEPTIN5, B3GALT6, RHBDD2, GCK, NRTN, MEN1, LPAR2, RBM10, SACK1H, PGAP6, FAM131C, SDC3, SMAD6, TM6SF2,
IGF2BP2, ZMIZ1, SPMIP4, PRKAR1B, DDR1, PTDSS2, KCTD15, LMTK3, RAVER1, CCNJL, PCSK4, CBX6, GATA6, EPHB3, HSD17B14, PRRC2A, CABIN1, LRRC41, PITPNA, PLEKHG2, PRRC2B, RNF224, APOE, EFNA4, HAGHL,
CDK20, MAGED1, PAFAH1B3, TM9SF4, REEP6, ABCG4, SCAMP5, IGSF3, MLLT1, FBH1, TMEM185A, GATA5, KHSRP, GPR162, LRRC75B, MPP2, SLC39A7, C1orf159, SMARCA4, SSBP4, ATXN2L, IGF2BP1, SPSB4, PNMA6A, PDE6B,
TMEFF1, KIF26B, SLC30A3, TMEM98, KIFC2, RBPMS2, AP2A2, CELSR1, SCAP, BSG, PI4KAP2, CERK, AL034550.1, SMARCB1, DCHS1, CNPY3, STK36, BCL9, KHDRBS1, ABHD12, ELAVL1, EHD4, SLC25A39, ZNF837, FLOT2,
SLC19A1, MEIS3P2, ARHGEF17, ZFPM1, SYN1, SOX4, PLPPR3, ZNF618, NAA40, SF3B2, CHD4, DBN1, KMT5C, NT5DC2, SEPTIN8, SMIM10L2B, LLGL2, SF3A2, SLC67A1, WASF1, NONO, RASSF7, AGAP3, BCAR1, CBARP,
DPYSL4, VGLL4, MGAT5, ARID1A, DCAKD, EEIG1, ZNF219, NDN, CDC42BPG, LAMB2, PGAM1, CBX8, RBPMS, MMP15, MDK, PCDHAC2, MROH6, LAMA5, WIZ, TNPO2, RP11-5P18.10, TSPYL3, IFT140, UBE2I, MAGEF1
